COX6C (Homo sapiens): relations recorded in curated interaction databases

COX6C interacts with AIFM1 (IntAct/BioGRID) [PMID 29568061]; APOO (BioGRID) [PMID 32877691]; APOOL (BioGRID) [PMID 27499296]; ATP5PD (BioGRID) [PMID 31536960]; AUH (BioGRID) [PMID 31536960]; BCAP31 (BioGRID) [PMID 31536960]; BCKDHA (BioGRID) [PMID 31536960]; C15orf48 (BioGRID) [PMID 27499296]; CALM1 (BioGRID) [PMID 27173435]; CALM2 (IntAct/BioGRID) [PMID 27173435]; CALM3 (BioGRID) [PMID 27173435]; CALR (BioGRID) [PMID 31536960]; CANX (BioGRID) [PMID 31536960]; CAPZA2 (IntAct/BioGRID) [PMID 26496610]; CCNF (BioGRID) [PMID 33729478]; CHCHD10 (BioGRID) [PMID 27499296]; CHCHD2 (BioGRID) [PMID 27499296]; CISD3 (BioGRID) [PMID 27499296]; CLPP (BioGRID) [PMID 32628020]; COA3 (IntAct) [PMID 23260140]; COQ2 (BioGRID) [PMID 27499296]; COQ9 (BioGRID) [PMID 27499296]; COX4I1 (IntAct/BioGRID) [PMID 19688755, 23260140, 29568061, 31536960, 33961781, 34079125]; COX4I2 (BioGRID) [PMID 33961781]; COX5A (IntAct/BioGRID) [PMID 19688755, 23260140, 31536960].
COX6C interacts with COX5B (IntAct) [PMID 19688755]; COX6A1 (BioGRID) [PMID 31536960, 33961781]; COX6A2 (IntAct) [PMID 23260140]; COX6B1 (IntAct/BioGRID) [PMID 19688755, 23260140, 27499296]; COX7A1 (BioGRID) [PMID 33961781]; COX7A2 (IntAct) [PMID 19688755, 23260140]; COX7A2L (BioGRID) [PMID 31536960]; COX7B (IntAct/BioGRID) [PMID 23260140, 31536960]; COX7B2 (BioGRID) [PMID 33961781]; COX7C (IntAct/BioGRID) [PMID 19688755, 31536960, 33961781]; COX8A (BioGRID) [PMID 31536960]; CRK (IntAct/BioGRID) [PMID 26496610]; CYB5A (BioGRID) [PMID 31536960]; CYC1 (BioGRID) [PMID 31536960]; DNAJC11 (BioGRID) [PMID 31536960]; DNAJC30 (BioGRID) [PMID 33957083]; E2F4 (BioGRID) [PMID 35253629]; FFAR1 (BioGRID) [PMID 33961781]; GTF2F2 (IntAct) [PMID 20195357]; HADHA (BioGRID) [PMID 31536960]; HADHB (BioGRID) [PMID 31536960]; HSP90B1 (BioGRID) [PMID 31536960]; HSPA8 (BioGRID) [PMID 32687490]; HTRA2 (IntAct/BioGRID) [PMID 31617661]; HTT (IntAct) [PMID 17500595, 32814053].
COX6C interacts with IMMP1L (IntAct/BioGRID) [PMID 31617661]; KLF16 (IntAct/BioGRID) [PMID 35140242]; LACTB (BioGRID) [PMID 31536960]; LRRK2 (IntAct) [PMID 24725412]; MAPT (IntAct) [PMID 35063084]; METTL14 (BioGRID) [PMID 36597993]; MGST3 (BioGRID) [PMID 31536960]; MICOS10 (BioGRID) [PMID 31536960]; MT-CO1 (IntAct) [PMID 23260140]; MT-CO2 (IntAct/BioGRID) [PMID 19688755, 23260140, 31536960]; MT-CO3 (IntAct) [PMID 23260140]; MTCH2 (BioGRID) [PMID 31536960]; NDUFA12 (IntAct/BioGRID) [PMID 24344204]; NDUFA4 (IntAct/BioGRID) [PMID 23260140, 27499296, 31536960]; NDUFA5 (BioGRID) [PMID 31536960]; NDUFA9 (BioGRID) [PMID 31536960]; NDUFB10 (BioGRID) [PMID 31536960]; NDUFB3 (BioGRID) [PMID 31536960]; NDUFB5 (BioGRID) [PMID 31536960]; NDUFB8 (IntAct) [PMID 23260140]; NDUFB9 (BioGRID) [PMID 31536960]; NDUFS2 (BioGRID) [PMID 31536960]; NDUFS3 (BioGRID) [PMID 27499296, 31536960]; NDUFS4 (BioGRID) [PMID 31536960]; NDUFS5 (BioGRID) [PMID 31536960].
COX6C interacts with NDUFS7 (BioGRID) [PMID 31536960]; NELFCD (BioGRID) [PMID 17353931]; NIPSNAP1 (BioGRID) [PMID 31536960]; NIPSNAP2 (BioGRID) [PMID 31536960]; NPC1 (BioGRID) [PMID 33144569]; OCIAD1 (BioGRID) [PMID 27499296, 31536960]; OMA1 (IntAct/BioGRID) [PMID 31617661]; OTUB1 (IntAct) [PMID 26752685]; P4HA1 (BioGRID) [PMID 31536960]; PARL (IntAct/BioGRID) [PMID 31617661]; PDHA1 (BioGRID) [PMID 31536960]; PDHB (BioGRID) [PMID 31536960]; PHB1 (IntAct/BioGRID) [PMID 20195357, 31536960]; PNKD (IntAct) [PMID 23260140]; PRC1 (BioGRID) [PMID 31586073]; PRKCB (IntAct/BioGRID) [PMID 31980649]; PRKD1 (IntAct/BioGRID) [PMID 31980649]; PTN (IntAct/BioGRID/HPRD) [PMID 16169070]; RAB2A (IntAct/BioGRID) [PMID 26496610]; RAB5IF (BioGRID) [PMID 31536960]; RAC1 (IntAct/BioGRID) [PMID 27173435, 35271311]; RCHY1 (BioGRID) [PMID 21988832]; RMND1 (BioGRID) [PMID 32877691]; SAT1 (IntAct/BioGRID) [PMID 32296183]; SCCPDH (BioGRID) [PMID 31536960].
COX6C interacts with SCO1 (IntAct) [PMID 23260140]; SFXN1 (BioGRID) [PMID 34079125]; SLC25A12 (BioGRID) [PMID 32877691]; SLC25A13 (IntAct) [PMID 23260140]; SLC25A24 (BioGRID) [PMID 31536960]; SLC25A51 (BioGRID) [PMID 32877691]; SMDT1 (BioGRID) [PMID 31536960]; SOX6 (IntAct/BioGRID) [PMID 35140242]; STOM (BioGRID) [PMID 31536960]; SURF1 (IntAct/BioGRID) [PMID 23260140, 32877691]; TEX101 (IntAct/BioGRID) [PMID 30097533]; TFAM (BioGRID) [PMID 31536960]; TIMM21 (IntAct) [PMID 23260140]; TMEM70 (BioGRID) [PMID 32877691]; UQCRFS1 (IntAct) [PMID 23260140]; VAPA (IntAct/BioGRID) [PMID 26496610]; VAPB (BioGRID) [PMID 31536960]; VDAC2 (BioGRID) [PMID 31536960]; VDAC3 (BioGRID) [PMID 31536960]; ZRANB1 (BioGRID) [PMID 35944360].
COX6C is affected by copper cation (IntAct) [PMID 14681455, 30030361, 30030519]; heme (IntAct) [PMID 14681455, 30030361, 30030519].
COX6C is in a complex with CMC1 (CORUM) [PMID 23260140]; COA1 (CORUM) [PMID 23260140]; COA3 (CORUM) [PMID 23260140]; COX14 (CORUM) [PMID 23260140]; COX15 (CORUM) [PMID 23260140]; COX16 (CORUM) [PMID 23260140]; COX4I1 (IntAct/CORUM) [PMID 14681455, 23260140, 30030361, 30030519]; COX5A (IntAct/CORUM) [PMID 14681455, 23260140, 30030361, 30030519]; COX5B (IntAct) [PMID 14681455, 30030361, 30030519]; COX6A1 (IntAct) [PMID 14681455, 30030361, 30030519]; COX6B1 (IntAct) [PMID 14681455, 30030361, 30030519]; COX7A2 (IntAct) [PMID 14681455, 30030361, 30030519]; COX7B (IntAct) [PMID 14681455, 30030361, 30030519]; COX7C (IntAct) [PMID 14681455, 30030361, 30030519]; COX8A (IntAct) [PMID 14681455, 30030361, 30030519]; MT-CO1 (IntAct/CORUM) [PMID 14681455, 23260140, 30030361, 30030519]; MT-CO2 (IntAct/CORUM) [PMID 14681455, 23260140, 30030361, 30030519]; MT-CO3 (IntAct/CORUM) [PMID 14681455, 23260140, 30030361, 30030519]; NDUFA4 (IntAct) [PMID 14681455, 30030361, 30030519]; SURF1 (CORUM) [PMID 23260140]; TIMM21 (CORUM) [PMID 23260140].